GO term: negative regulation of metaphase/anaphase transition of meiotic cell cycle
Species: Drosophila melanogaster
Database: Gene Ontology annotations
Description: Any process that stops, prevents or reduces the frequency, rate or extent of metaphase/anaphase transition of meiotic cell cycle.
Identifier: GO:1902103
Synonyms: down regulation of meiotic metaphase/anaphase transition; down regulation of metaphase/anaphase transition of meiotic cell cycle; down-regulation of meiotic metaphase/anaphase transition; down-regulation of metaphase/anaphase transition of meiotic cell cycle; downregulation of meiotic metaphase/anaphase transition; downregulation of metaphase/anaphase transition of meiotic cell cycle
Parent terms: is a negative regulation of meiotic cell cycle phase transition; is a negative regulation of metaphase/anaphase transition of cell cycle; is a regulation of metaphase/anaphase transition of meiotic cell cycle; is a negative regulation of meiotic chromosome separation
Regulates: negatively regulates metaphase/anaphase transition of meiotic cell cycle
Child terms with annotated genes: meiotic spindle checkpoint signaling (1)
Aspect: biological process
Evidence codes: IBA biological aspect of ancestor

Genes annotated directly (1):
- Mos (Mos oncogene): involved in, IBA

Further genes annotated to more specific terms (1):
- Mps1 (Monopolar spindle 1)
